Set: TMEM70
Species: Homo sapiens
Database: Harmonizome dataset Pathway Commons Protein-Protein Interactions
Description: transmembrane protein 70. This gene likely encodes a mitochondrial membrane protein. The encoded protein may play a role in biogenesis of mitochondrial ATP synthase. Mutations in this gene have been associated with neonatal mitochondrial encephalocardiomyopathy due to ATP synthase deficiency. Alternatively spliced transcript variants have been described. [provided by RefSeq, Feb 2010] (NCBI Entrez Gene Database, 54968)
Link: http://www.ncbi.nlm.nih.gov/gene/54968
Set type: interacting protein
Association: protein-protein associations from low-throughput or high-throughput protein-protein interaction data
Measurement: association by data aggregation

Genes (33):
CMC1, COA1, COA3, COX11, COX14, COX15, COX16, COX4I1, COX5A, COX6C, DNAJB1, ECSIT, MAVS, NDUFAF1, NDUFC2, NRF1, OCIAD2, OMA1, PHC2, PNKD, RDH13, SFXN1, SFXN4, SLC25A11, SLC25A12,
SLC25A3, SMIM20, SURF1, TIMM21, TIMMDC1, TMEM177, TMEM223, UBC
